GO term: serine/threonine protein kinase complex
Species: Candida albicans SC5314
Database: Gene Ontology annotations
Description: A protein complex which is capable of protein serine/threonine kinase activity.
Identifier: GO:1902554
Parent terms: is a protein kinase complex
Child terms with annotated genes: cyclin-dependent protein kinase holoenzyme complex (31); cAMP-dependent protein kinase complex (3); protein kinase CK2 complex (4); Dbf4-dependent protein kinase complex (2); carboxy-terminal domain protein kinase complex (14); Atg1/ULK1 kinase complex (4)
Aspect: cellular component
Evidence codes: IBA biological aspect of ancestor

Genes annotated directly (1):
- KIC1 (putative serine/threonine protein kinase): part of, IBA

Further genes annotated to more specific terms (43):
ATG11, ATG13, ATG17, BCY1, BUR2, CAALFM_C101820CA, CAALFM_C104090CA, CAALFM_C107280CA, CAALFM_C112150CA, CAALFM_C201490CA, CAALFM_C210700CA, CAALFM_C302260CA, CAALFM_C302720WA, CAALFM_C306550CA, CAALFM_C404120CA, CAALFM_C600640CA, CAALFM_CR02970CA, CAALFM_CR05560WA, CCN1, CDC28, CDC7, CKA1, CKA2, CKB1, CKB2,
CKS1, CLB2, CLB4, CLG1, CLN3, CRK1, DBF4, KIN28, PCL1, PCL2, PCL5, PCL7, PHO80, PHO85, SSN3, TFB3, TPK1, TPK2
